Disease: movement disorder
Species: Homo sapiens
Database: GenCC gene-disease validity submissions
Identifier: MONDO:0005395

Genes (3):
- GNAO1 (G protein subunit alpha o1): definitive (autosomal dominant, ClinGen) PMID:25966631 PMID:26060304; definitive (autosomal dominant, Illumina) PMID:3086888 PMID:23993195
- TLE1 (TLE family member 1, transcriptional corepressor): limited (autosomal recessive, Ambry Genetics)
- RIC3 (RIC3 acetylcholine receptor chaperone): limited (autosomal recessive, Ambry Genetics)
